receptor-mediated endocytosis (GO:0006898)
Homo sapiens, miEAA, GO Annotations indirect mature

microRNAs (797):
hsa-miR-548as-5p hsa-miR-3187-5p hsa-miR-509-5p hsa-miR-106b-5p hsa-miR-1307-3p hsa-miR-4735-5p hsa-miR-623 hsa-miR-6780a-5p hsa-miR-6807-5p hsa-miR-6813-5p hsa-let-7i-5p hsa-miR-218-5p hsa-miR-2276-3p hsa-miR-218-2-3p hsa-miR-129-5p hsa-miR-4539 hsa-miR-6742-3p hsa-miR-181c-5p hsa-miR-362-3p hsa-miR-3913-5p hsa-miR-4662a-5p hsa-miR-6511b-5p hsa-miR-195-3p hsa-miR-551b-5p hsa-miR-510-3p
hsa-miR-6756-5p hsa-miR-7151-3p hsa-miR-3174 hsa-miR-92b-5p hsa-miR-649 hsa-miR-4257 hsa-miR-212-3p hsa-miR-7515 hsa-miR-125b-5p hsa-miR-4727-5p hsa-miR-1185-1-3p hsa-miR-152-3p hsa-miR-190a-3p hsa-miR-4436b-3p hsa-miR-335-3p hsa-miR-6079 hsa-miR-6829-3p hsa-miR-571 hsa-miR-650 hsa-miR-381-3p hsa-miR-3689d hsa-miR-1229-3p hsa-miR-8055 hsa-miR-5093 hsa-miR-3667-3p
hsa-miR-371b-5p hsa-miR-26b-3p hsa-miR-345-3p hsa-let-7d-5p hsa-miR-1468-3p hsa-miR-6776-5p hsa-miR-4723-5p hsa-miR-4746-3p hsa-miR-604 hsa-miR-500b-5p hsa-miR-30e-5p hsa-miR-7108-3p hsa-miR-7-5p hsa-miR-6746-5p hsa-miR-450b-5p hsa-miR-6842-5p hsa-miR-591 hsa-miR-6840-3p hsa-miR-153-3p hsa-miR-331-3p hsa-miR-6808-5p hsa-miR-6891-3p hsa-miR-494-5p hsa-miR-8061 hsa-miR-7111-3p
hsa-miR-548w hsa-miR-548ae-5p hsa-miR-5590-5p hsa-miR-6805-5p hsa-miR-128-3p hsa-miR-769-5p hsa-miR-320a-3p hsa-miR-4283 hsa-miR-376a-3p hsa-miR-6721-5p hsa-miR-92a-3p hsa-miR-4726-5p hsa-miR-323b-5p hsa-miR-4740-3p hsa-miR-4709-5p hsa-miR-520g-3p hsa-miR-4668-5p hsa-miR-4638-5p hsa-miR-455-3p hsa-miR-518a-5p hsa-miR-3688-3p hsa-miR-5703 hsa-miR-143-5p hsa-miR-6766-5p hsa-miR-199a-5p
hsa-miR-100-3p hsa-miR-3658 hsa-miR-6791-3p hsa-miR-6741-3p hsa-miR-4644 hsa-miR-3173-5p hsa-miR-4756-3p hsa-miR-6739-5p hsa-miR-181d-5p hsa-miR-4786-3p hsa-miR-3916 hsa-miR-4768-3p hsa-miR-3163 hsa-miR-6890-3p hsa-miR-7111-5p hsa-miR-4301 hsa-miR-4327 hsa-miR-4439 hsa-miR-7109-3p hsa-miR-548d-5p hsa-miR-127-5p hsa-miR-1-3p hsa-miR-3910 hsa-miR-6893-5p hsa-miR-612
hsa-miR-26b-5p hsa-miR-1247-3p hsa-miR-6877-5p hsa-miR-6783-5p hsa-miR-548au-5p hsa-miR-6720-5p hsa-miR-3192-5p hsa-miR-4797-3p hsa-miR-376a-5p hsa-miR-519c-3p hsa-miR-30c-1-3p hsa-miR-6735-5p hsa-miR-365a-3p hsa-miR-3155b hsa-miR-1277-5p hsa-miR-3689b-3p hsa-miR-99a-3p hsa-miR-548x-3p hsa-miR-135a-5p hsa-miR-873-5p hsa-miR-449b-3p hsa-miR-4632-5p hsa-miR-1908-5p hsa-miR-6803-5p hsa-miR-3617-5p
hsa-let-7b-3p hsa-miR-423-5p hsa-miR-3652 hsa-miR-3681-3p hsa-miR-548f-5p hsa-miR-198 hsa-miR-3136-3p hsa-miR-548ar-5p hsa-miR-6847-3p hsa-miR-630 hsa-miR-1249-3p hsa-miR-134-3p hsa-miR-205-3p hsa-miR-6851-5p hsa-miR-4711-5p hsa-miR-8053 hsa-miR-17-5p hsa-miR-3188 hsa-miR-3942-3p hsa-miR-548e-5p hsa-miR-548c-5p hsa-miR-5094 hsa-miR-328-5p hsa-miR-5189-5p hsa-miR-1268a
hsa-miR-98-5p hsa-miR-548ay-3p hsa-miR-1268b hsa-miR-6499-3p hsa-miR-6864-5p hsa-miR-4722-5p hsa-miR-574-3p hsa-miR-657 hsa-miR-889-3p hsa-miR-4430 hsa-miR-4450 hsa-miR-642b-3p hsa-miR-4632-3p hsa-miR-6895-3p hsa-miR-4326 hsa-miR-24-3p hsa-miR-6828-3p hsa-miR-4647 hsa-miR-5193 hsa-miR-19a-3p hsa-miR-2681-5p hsa-miR-520h hsa-miR-4316 hsa-miR-411-5p hsa-miR-1236-3p
hsa-miR-4717-5p hsa-miR-4524b-3p hsa-miR-4776-3p hsa-miR-4649-3p hsa-miR-18a-5p hsa-miR-324-3p hsa-miR-4659a-5p hsa-miR-6895-5p hsa-miR-543 hsa-miR-548aa hsa-miR-3929 hsa-miR-4428 hsa-miR-7843-3p hsa-miR-4713-3p hsa-miR-7156-3p hsa-miR-130b-5p hsa-miR-2392 hsa-miR-4513 hsa-miR-539-5p hsa-miR-548j-5p hsa-miR-485-3p hsa-miR-124-3p hsa-miR-6811-3p hsa-miR-4516 hsa-miR-6864-3p
hsa-miR-670-5p hsa-miR-2467-5p hsa-miR-299-5p hsa-miR-4749-5p hsa-miR-412-3p hsa-miR-6089 hsa-miR-766-3p hsa-miR-526b-3p hsa-miR-4656 hsa-miR-589-3p hsa-miR-4686 hsa-miR-6765-3p hsa-miR-141-5p hsa-miR-665 hsa-miR-5590-3p hsa-miR-4711-3p hsa-miR-7847-3p hsa-miR-6879-5p hsa-miR-548am-5p hsa-miR-1301-3p hsa-miR-4648 hsa-miR-4433a-5p hsa-miR-4778-3p hsa-miR-6501-5p hsa-miR-6071
hsa-miR-194-3p hsa-miR-301b-3p hsa-miR-6835-5p hsa-miR-3689a-3p hsa-miR-3148 hsa-miR-4668-3p hsa-let-7c-5p hsa-miR-6508-3p hsa-miR-30b-5p hsa-miR-6886-3p hsa-miR-181a-5p hsa-miR-1178-3p hsa-miR-130a-3p hsa-miR-211-5p hsa-miR-4761-3p hsa-miR-6860 hsa-miR-5688 hsa-miR-3121-3p hsa-miR-29a-3p hsa-miR-642a-3p hsa-miR-7155-3p hsa-miR-122-5p hsa-miR-3194-3p hsa-miR-607 hsa-miR-6779-5p
hsa-let-7f-5p hsa-miR-4763-3p hsa-miR-6760-5p hsa-miR-548ae-3p hsa-miR-508-5p hsa-miR-6750-5p hsa-miR-6770-5p hsa-miR-4284 hsa-miR-548q hsa-miR-6811-5p hsa-miR-148a-3p hsa-miR-4258 hsa-miR-548d-3p hsa-miR-6792-3p hsa-miR-4280 hsa-miR-3175 hsa-miR-548ad-5p hsa-miR-1284 hsa-miR-4294 hsa-miR-3159 hsa-miR-5011-5p hsa-miR-6795-5p hsa-miR-222-3p hsa-miR-5694 hsa-miR-484
hsa-miR-6818-3p hsa-miR-4732-3p hsa-miR-4324 hsa-miR-5692a hsa-miR-15b-5p hsa-miR-3973 hsa-miR-125a-5p hsa-miR-548t-3p hsa-miR-6728-5p hsa-miR-942-3p hsa-miR-3136-5p hsa-miR-4472 hsa-miR-548aj-3p hsa-miR-203b-3p hsa-miR-764 hsa-miR-6782-5p hsa-miR-4495 hsa-miR-4458 hsa-miR-7110-5p hsa-miR-6855-3p hsa-miR-940 hsa-miR-32-3p hsa-miR-5186 hsa-miR-6878-5p hsa-miR-7160-5p
hsa-miR-6848-3p hsa-miR-3612 hsa-miR-4500 hsa-miR-3146 hsa-miR-429 hsa-miR-3158-5p hsa-miR-664a-3p hsa-miR-20a-5p hsa-miR-454-5p hsa-miR-10a-5p hsa-miR-4747-3p hsa-miR-4448 hsa-miR-7153-3p hsa-miR-3691-3p hsa-miR-455-5p hsa-miR-6890-5p hsa-miR-877-5p hsa-miR-30a-5p hsa-let-7e-5p hsa-miR-181b-5p hsa-miR-605-5p hsa-miR-4719 hsa-miR-574-5p hsa-miR-3122 hsa-miR-3666
hsa-miR-4742-3p hsa-miR-5006-3p hsa-miR-296-3p hsa-miR-362-5p hsa-miR-643 hsa-miR-511-3p hsa-miR-4252 hsa-miR-146a-5p hsa-miR-548am-3p hsa-miR-1296-5p hsa-miR-6513-5p hsa-miR-93-5p hsa-miR-6072 hsa-miR-4442 hsa-miR-10b-5p hsa-miR-4424 hsa-miR-3934-5p hsa-miR-1324 hsa-miR-6826-3p hsa-miR-6716-5p hsa-miR-4519 hsa-miR-4691-3p hsa-miR-6857-5p hsa-miR-3153 hsa-miR-6847-5p
hsa-miR-6870-5p hsa-miR-1972 hsa-miR-548aw hsa-miR-185-5p hsa-miR-3135b hsa-miR-410-5p hsa-miR-1178-5p hsa-miR-3157-3p hsa-miR-508-3p hsa-miR-6511a-5p hsa-miR-26a-5p hsa-miR-27b-3p hsa-miR-144-3p hsa-miR-6881-3p hsa-miR-4282 hsa-miR-454-3p hsa-miR-3180-5p hsa-miR-301a-3p hsa-miR-6788-5p hsa-miR-3179 hsa-miR-490-3p hsa-miR-346 hsa-miR-185-3p hsa-miR-6516-5p hsa-miR-3679-3p
hsa-miR-4745-5p hsa-let-7f-1-3p hsa-miR-6777-3p hsa-miR-4706 hsa-miR-561-5p hsa-miR-548h-3p hsa-miR-3692-5p hsa-miR-328-3p hsa-miR-223-5p hsa-miR-383-3p hsa-miR-4708-3p hsa-miR-6822-5p hsa-miR-711 hsa-miR-6749-3p hsa-miR-7851-3p hsa-miR-9-5p hsa-miR-4276 hsa-miR-509-3-5p hsa-miR-487a-3p hsa-miR-6794-5p hsa-miR-196a-5p hsa-miR-548g-5p hsa-miR-377-3p hsa-miR-6828-5p hsa-miR-6887-5p
hsa-miR-4319 hsa-let-7a-3p hsa-miR-329-3p hsa-miR-1827 hsa-miR-671-5p hsa-miR-1273h-5p hsa-miR-6859-5p hsa-miR-16-5p hsa-miR-4267 hsa-miR-1229-5p hsa-miR-6867-5p hsa-miR-491-5p hsa-miR-615-3p hsa-miR-30b-3p hsa-miR-106a-5p hsa-miR-375-3p hsa-miR-659-3p hsa-miR-4716-3p hsa-miR-205-5p hsa-miR-5189-3p hsa-miR-4481 hsa-miR-676-3p hsa-miR-2681-3p hsa-miR-548ac hsa-miR-4295
hsa-miR-1205 hsa-miR-340-5p hsa-miR-372-5p hsa-miR-183-5p hsa-miR-802 hsa-miR-339-5p hsa-miR-6514-3p hsa-miR-193b-3p hsa-miR-759 hsa-miR-506-3p hsa-miR-5007-3p hsa-miR-6758-3p hsa-miR-6817-5p hsa-miR-744-3p hsa-miR-7-1-3p hsa-miR-4691-5p hsa-miR-8077 hsa-miR-4681 hsa-miR-6885-5p hsa-miR-7109-5p hsa-miR-559 hsa-miR-4795-5p hsa-miR-4259 hsa-miR-4662b hsa-miR-5580-3p
hsa-miR-4726-3p hsa-miR-23b-3p hsa-miR-8485 hsa-miR-767-3p hsa-miR-146b-3p hsa-miR-148b-3p hsa-miR-4803 hsa-miR-876-5p hsa-miR-7974 hsa-miR-29c-3p hsa-miR-4262 hsa-miR-187-5p hsa-miR-125a-3p hsa-let-7b-5p hsa-miR-4278 hsa-miR-3661 hsa-miR-140-5p hsa-miR-4666a-3p hsa-miR-548ap-3p hsa-miR-564 hsa-miR-4537 hsa-miR-4425 hsa-miR-631 hsa-miR-374a-3p hsa-miR-199a-3p
hsa-miR-4796-3p hsa-miR-3116 hsa-miR-30c-5p hsa-miR-3195 hsa-miR-4760-5p hsa-miR-6857-3p hsa-miR-4772-5p hsa-miR-92b-3p hsa-miR-208a-5p hsa-miR-4536-5p hsa-miR-4731-5p hsa-miR-4677-3p hsa-miR-7704 hsa-miR-6875-5p hsa-miR-548bb-5p hsa-miR-129-1-3p hsa-miR-3125 hsa-miR-4643 hsa-miR-4724-5p hsa-miR-1910-3p hsa-miR-4489 hsa-miR-4300 hsa-miR-2355-3p hsa-miR-129-2-3p hsa-miR-7114-5p
hsa-miR-93-3p hsa-miR-6732-5p hsa-miR-3190-5p hsa-miR-593-3p hsa-miR-98-3p hsa-miR-4312 hsa-miR-6757-3p hsa-miR-874-3p hsa-miR-4264 hsa-miR-6512-3p hsa-miR-190a-5p hsa-miR-3926 hsa-miR-6872-3p hsa-miR-1182 hsa-miR-6751-5p hsa-miR-4755-5p hsa-miR-542-3p hsa-miR-376c-3p hsa-miR-548x-5p hsa-miR-6836-3p hsa-miR-548a-5p hsa-miR-4438 hsa-miR-4266 hsa-miR-132-3p hsa-miR-6715a-3p
hsa-miR-6771-5p hsa-miR-6796-3p hsa-miR-4774-3p hsa-miR-548o-3p hsa-miR-4663 hsa-miR-6083 hsa-miR-6090 hsa-miR-4773 hsa-miR-6894-5p hsa-miR-548b-3p hsa-miR-3689c hsa-miR-545-3p hsa-miR-190b-5p hsa-miR-3617-3p hsa-miR-3714 hsa-miR-106b-3p hsa-miR-3154 hsa-miR-501-5p hsa-miR-4433b-5p hsa-miR-373-5p hsa-miR-641 hsa-miR-6742-5p hsa-miR-147b-3p hsa-miR-335-5p hsa-miR-196b-5p
hsa-miR-616-5p hsa-let-7g-5p hsa-miR-5584-5p hsa-miR-208b-5p hsa-miR-4306 hsa-miR-5088-3p hsa-let-7f-2-3p hsa-miR-4694-3p hsa-miR-6798-5p hsa-miR-4423-5p hsa-miR-29b-1-5p hsa-miR-503-5p hsa-miR-4497 hsa-miR-4646-3p hsa-miR-495-5p hsa-miR-6514-5p hsa-miR-548o-5p hsa-miR-6799-3p hsa-miR-5680 hsa-miR-6830-3p hsa-miR-4447 hsa-miR-4786-5p hsa-miR-6726-5p hsa-miR-5197-5p hsa-miR-3133
hsa-miR-6124 hsa-miR-1323 hsa-miR-6516-3p hsa-miR-19b-3p hsa-miR-3151-5p hsa-miR-200c-3p hsa-miR-4286 hsa-miR-1184 hsa-miR-4251 hsa-miR-5586-3p hsa-miR-7154-3p hsa-miR-4529-5p hsa-miR-361-5p hsa-miR-4512 hsa-miR-548aj-5p hsa-miR-3127-3p hsa-miR-409-5p hsa-miR-877-3p hsa-miR-1271-5p hsa-miR-6752-5p hsa-miR-545-5p hsa-miR-3161 hsa-miR-4446-5p hsa-miR-663a hsa-miR-300
hsa-let-7a-5p hsa-miR-1199-3p hsa-miR-6715b-3p hsa-miR-524-5p hsa-miR-6731-5p hsa-miR-590-3p hsa-miR-3150b-3p hsa-miR-214-5p hsa-miR-6085 hsa-miR-548h-5p hsa-miR-7106-5p hsa-miR-96-3p hsa-miR-4478 hsa-miR-548ap-5p hsa-miR-4524a-3p hsa-miR-4640-5p hsa-miR-4426 hsa-miR-1305 hsa-miR-4272 hsa-miR-647 hsa-miR-1304-3p hsa-miR-133a-3p hsa-miR-2277-3p hsa-miR-4693-3p hsa-miR-548z
hsa-miR-548bb-3p hsa-miR-4418 hsa-miR-3675-5p hsa-miR-6780a-3p hsa-miR-500b-3p hsa-miR-450b-3p hsa-miR-27a-3p hsa-miR-17-3p hsa-miR-6761-5p hsa-miR-197-5p hsa-miR-6809-5p hsa-miR-6733-5p hsa-miR-216a-3p hsa-miR-744-5p hsa-miR-195-5p hsa-miR-548c-3p hsa-miR-519d-3p hsa-miR-4317 hsa-miR-6757-5p hsa-miR-7843-5p hsa-miR-495-3p hsa-miR-423-3p hsa-miR-548as-3p hsa-miR-3187-3p hsa-miR-548j-3p
hsa-miR-4775 hsa-miR-188-5p hsa-miR-6734-3p hsa-miR-371a-5p hsa-miR-3683 hsa-miR-100-5p hsa-miR-1279 hsa-miR-20b-5p hsa-miR-548i hsa-miR-561-3p hsa-miR-5589-5p hsa-miR-3167 hsa-miR-4687-3p hsa-miR-519b-3p hsa-miR-338-5p hsa-miR-485-5p hsa-miR-6883-3p hsa-miR-4659b-5p hsa-miR-30d-5p hsa-miR-6866-3p hsa-miR-6165 hsa-miR-34a-5p hsa-miR-6741-5p hsa-miR-660-3p hsa-miR-4480
hsa-miR-493-3p hsa-miR-5008-5p hsa-miR-3672 hsa-miR-23a-3p hsa-miR-920 hsa-miR-5693 hsa-miR-4769-3p hsa-miR-410-3p hsa-miR-6756-3p hsa-miR-382-5p hsa-miR-6728-3p hsa-miR-4434 hsa-miR-1231 hsa-miR-8085 hsa-miR-4531 hsa-miR-30c-2-3p hsa-miR-3914 hsa-miR-1228-3p hsa-miR-6501-3p hsa-miR-887-5p hsa-miR-4779 hsa-miR-5698 hsa-miR-548aq-3p hsa-miR-4764-5p hsa-miR-149-5p
hsa-miR-548ay-5p hsa-miR-130b-3p hsa-miR-4781-3p hsa-miR-548ab hsa-miR-6081 hsa-miR-4793-3p hsa-miR-1273c hsa-miR-548s hsa-miR-504-3p hsa-miR-3132 hsa-miR-4695-5p hsa-miR-3975 hsa-miR-3152-5p hsa-miR-1207-5p hsa-miR-99b-3p hsa-miR-6884-5p hsa-miR-548ak hsa-miR-142-5p hsa-miR-450a-1-3p hsa-miR-765 hsa-miR-769-3p hsa-miR-6843-3p hsa-miR-3155a hsa-miR-638 hsa-miR-3605-5p
hsa-miR-548aq-5p hsa-miR-5591-5p hsa-miR-661 hsa-miR-1296-3p hsa-miR-6827-5p hsa-miR-493-5p hsa-miR-548b-5p hsa-miR-1185-2-3p hsa-miR-7703 hsa-miR-106a-3p hsa-miR-544a hsa-miR-204-5p hsa-miR-506-5p hsa-miR-6845-3p hsa-miR-155-5p hsa-miR-1285-3p hsa-miR-7-2-3p hsa-miR-448 hsa-miR-342-3p hsa-miR-191-5p hsa-miR-7977 hsa-miR-3613-3p hsa-miR-1908-3p hsa-miR-200b-3p hsa-miR-520d-5p
hsa-miR-3913-3p hsa-miR-1283 hsa-miR-136-5p hsa-miR-8064 hsa-miR-548at-3p hsa-miR-6849-3p hsa-miR-4760-3p hsa-miR-539-3p hsa-miR-519a-3p hsa-miR-548ah-3p hsa-miR-1910-5p hsa-miR-6796-5p hsa-miR-4715-5p hsa-miR-7976 hsa-miR-6505-5p hsa-miR-4784 hsa-miR-548m hsa-miR-5089-5p hsa-miR-548y hsa-miR-378a-5p hsa-miR-6787-5p hsa-miR-527
